GO term: tRNA (guanine(37)-N1)-methyltransferase activity
Species: Caenorhabditis elegans
Database: Gene Ontology annotations
Description: Catalysis of the reaction: S-adenosyl-L-methionine + guanine(37) in tRNA = N(1)-methylguanine(37) in tRNA + S-adenosyl-L-homocysteine.
Identifier: GO:0052906
Synonyms: tRNA (guanine(37)-N(1))-methyltransferase activity; tRNA (guanosine(37)-N(1))-methyltransferase activity; tRNA (guanosine(37)-N1-)-methyltransferase activity
Parent terms: is a tRNA (guanine) methyltransferase activity
Aspect: molecular function
Evidence codes: IEA electronic annotation

Genes annotated directly (1):
- C53A5.17 (tRNA (guanine(37)-N(1))-methyltransferase): enables, IEA
